Fanconi anemia complementation group Q
Drosophila melanogaster, Alliance of Genome Resources disease annotations

A Fanconi anemia that has material basis in compound heterozygous mutation in the ERCC4 gene on chromosome 16p13.

Identifier: DOID:0111093
Synonyms: FANCQ
Parent terms: is a autosomal recessive disease; is a Fanconi anemia
Evidence codes: IEA electronic annotation

Associated genes (1):
- mei-9 (meiotic 9): implicated via orthology, IEA based on ERCC4 (Hsa)
